Organism: Rattus norvegicus
Source: Gene Ontology annotations
Aspect: biological process
Evidence codes: ISO sequence orthology; ISS sequence or structural similarity

Genes annotated directly (5):
- Wdfy4 (WDFY family member 4): acts upstream of or within positive effect, ISO
- RT1-A2 (RT1 class Ia, locus A2): involved in, ISO
- Clec4a3 (C-type lectin domain family 4, member A3): involved in, ISO
- Clec4a (C-type lectin domain family 4, member A): involved in, ISS
- RT1-CE16 (RT1 class I, locus CE16): involved in, ISO

Further genes annotated to more specific terms (11):
Tox Otud5 Bcl2 Irf1 Ifng Tnfsf8 Psmb11 Satb1 Gpr18 Eomes Pax1

GO term: CD8-positive, alpha-beta T cell activation
The change in morphology and behavior of a CD8-positive, alpha-beta T cell resulting from exposure to a mitogen, cytokine, chemokine, cellular ligand, or an antigen for which it is specific.
Identifier: GO:0036037
Parent terms: is a alpha-beta T cell activation
Child terms with annotated genes: CD8-positive, alpha-beta T cell differentiation (11)
